# ATPase activator activity (GO:0001671)

Organism: Saccharomyces cerevisiae
Source: YeastEnrichr library GO Molecular Function 2018
Set type: genes annotated to a Gene Ontology molecular function

Genes (18):
- AHA1 (Aha1p)
- APJ1 (Apj1p)
- BRN1 (condensin subunit BRN1)
- CDC39 (CCR4-NOT core subunit CDC39)
- ESF2 (RNA-binding ATPase activator ESF2)
- HCH1 (Hch1p)
- HLJ1 (type I HSP40 co-chaperone HLJ1)
- JJJ1 (Jjj1p)
- MDJ1 (Mdj1p)
- MDJ2 (Mdj2p)
- PAM18 (Pam18p)
- RLP24 (ATPase-activating ribosome biosynthesis protein)
- SEC17 (alpha-soluble NSF attachment protein SEC17)
- SPP2 (spliceosome ATPase-activating subunit SPP2)
- VFA1 (Vfa1p)
- VTA1 (Vta1p)
- XDJ1 (Xdj1p)
- YDJ1 (type I HSP40 co-chaperone YDJ1)
